Set: kpnb1
Organism: Homo sapiens
Source: Harmonizome dataset GeneRIF Biological Term Annotations
Set type: biological term
Association: gene-biological term associations from literature-supported statements describing functions of genes
Measurement: association by literature curation
karyopherin (importin) beta 1. Nucleocytoplasmic transport, a signal- and energy-dependent process, takes place through nuclear pore complexes embedded in the nuclear envelope. The import of proteins containing a nuclear localization signal (NLS) requires the NLS import receptor, a heterodimer of importin alpha and beta subunits also known as karyopherins. Importin alpha binds the NLS-containing cargo in the cytoplasm and importin beta docks the complex at the cytoplasmic side of the nuclear pore complex. In the presence of nucleoside triphosphates and the small GTP binding protein Ran, the complex moves into the nuclear pore complex and the importin subunits dissociate. Importin alpha enters the nucleoplasm with its passenger protein and importin beta remains at the pore. Interactions between importin beta and the FG repeats of nucleoporins are essential in translocation through the pore complex. The protein encoded by this gene is a member of the importin beta family. Two transcript variants encoding different isoforms have been found for this gene. [provided by RefSeq, Feb 2013] (NCBI Entrez Gene Database, 3837)

Genes (5):
- CKAP5 (cytoskeleton associated protein 5)
- KIF11 (kinesin family member 11)
- KPNB1 (karyopherin subunit beta 1)
- RAN (RAN, member RAS oncogene family)
- TPX2 (TPX2 microtubule nucleation factor)
